hydroxyacylglutathione hydrolase activity
Sus scrofa, Gene Ontology annotations

Catalysis of the reaction: an S-(2-hydroxyacyl)glutathione + H2O = a 2-hydroxy carboxylate + glutathione + H+.

Identifier: GO:0004416
Parent terms: is a thiolester hydrolase activity
Aspect: molecular function
Evidence codes: IBA biological aspect of ancestor; IEA electronic annotation

Genes annotated directly (3):
- HAGH (hydroxyacylglutathione hydrolase): enables, IEA
- HAGHL (hydroxyacylglutathione hydrolase like): enables, IEA; IBA
- PNKD (PNKD metallo-beta-lactamase domain containing): enables, IEA
